GO term: cellular pigment accumulation
Species: Xenopus laevis
Database: Gene Ontology annotations
Description: The aggregation of coloring matter in a particular location in a cell, occurring in response to some external stimulus.
Identifier: GO:0043482
Parent terms: is a cellular pigmentation; is a pigment accumulation; is a cellular response to stimulus
Aspect: biological process
Evidence codes: IMP mutant phenotype

Genes annotated directly (1):
- shroom3.L (shroom family member 3 L homeolog): acts upstream of or within, IMP PMID:16987870
